Organism: Caenorhabditis elegans
Source: WormEnrichr library GO Biological Process 2018
Set type: genes annotated to a Gene Ontology biological process

Genes (9):
apr-1, hecw-1, mbk-2, oaz-1, sma-4, sma-6, swah-1, wwp-1, Y92H12A.2

Gene list: positive regulation of protein metabolic process (GO:0051247)
